Organism: Homo sapiens
Source: Enrichr library Rummagene signatures
Set type: gene sets mined from supplementary tables of open-access papers
Resource: https://rummagene.com/

Labelled down (10):
ANKRD10, CCDC69, COX7C, DCK, OFD1, RPL27A, SFSWAP, TMED10, TRIM25, UBXN4

Set: PMC9585723-40364 2022 423 MOESM5 ESM.docx-4-mRNAs Down-Regulation
Study: PMC9585723
